# positive regulation of RNA export from nucleus

Organism: Bos taurus
Source: Gene Ontology annotations
Aspect: biological process
Evidence codes: IEA electronic annotation; ISS sequence or structural similarity

Any process that activates or increases the frequency, rate or extent of directed movement of RNA from the nucleus into the cytoplasm.

Genes annotated directly (4):
- CPSF6 (cleavage and polyadenylation specific factor 6): involved in, IEA; ISS
- DHX9 (DExH-box helicase 9): involved in, IEA; ISS
- NCBP2 (nuclear cap binding protein subunit 2): involved in, ISS
- NRDE2 (NRDE-2, necessary for RNA interference, domain containing): involved in, IEA

Identifier: GO:0046833
Synonyms: positive regulation of RNA export from cell nucleus; positive regulation of RNA export out of nucleus; positive regulation of RNA transport from nucleus to cytoplasm; positive regulation of RNA-nucleus export; up regulation of RNA export from nucleus; up-regulation of RNA export from nucleus
Parent terms: is a positive regulation of nucleobase-containing compound transport; is a positive regulation of nucleocytoplasmic transport; is a regulation of RNA export from nucleus
Regulates: positively regulates RNA export from nucleus
